# disabling pansclerotic morphea

Organism: Homo sapiens
Source: Alliance of Genome Resources disease annotations
Evidence codes: IAGP association of genotype and phenotype

A localized scleroderma that is characterized by the rapid progression of deep cutaneous fibrosis or pansclerosis that involves the subcutaneous adipose tissue and, occasionally, the fascia, muscles, and bone.

Associated genes (1):
- STAT4 (signal transducer and activator of transcription 4): implicated, IAGP

Identifier: DOID:0081373
Synonyms: disabling pansclerotic morphea of childhood; juvenile localized scleroderma
Parent terms: is a localized scleroderma
